Organism: Homo sapiens
Source: DisGeNET, all sources
Class: Disease or Syndrome

Score 0.3 or more (1):
SLC25A15

Score below 0.1, mostly text-mined (7):
CPS1, SLC25A2, AFP, OAT, ORC1, ALDH18A1, SLC25A29

Disease: HHH syndrome
UMLS: C0268540
